PMC3369932-pgen.1002751.s021.pdf-0-SMAD5 SMAD5
Homo sapiens, Enrichr library Rummagene transcription factors

Study: PMC3369932
Set type: gene sets mined from supplementary tables of open-access papers
Resource: https://rummagene.com/

Genes (14):
ARHGAP35, BCL2L11, FXR1, KLHL20, MAP3K2, MAP3K8, MXD1, PDLIM5, RYBP, SOX4, TMCC1, TWF1, ZBTB33, ZNF532
